reproductive system disease
Homo sapiens, Harmonizome dataset DISEASES Curated Gene-Disease Association Evidence Scores

A disease of anatomical entity that is located_in reproductive system organs. (Human Disease Ontology, DOID_15)

Set type: disease
Association: gene-disease associations by integrating evidence from manual literature curation
Measurement: association by literature curation

Genes (35):
FLRT3, HS6ST1, POF1B, STAG3, NR5A1, SRD5A2, FIGLA, DUSP6, GNRH1, CYP19A1, FGFR1, CHD7, ANOS1, NSMF, NOBOX, HFM1, HSD17B3, SPRY4, WDR11, AR, LHB, SEMA3A, DIAPH2, NR3C1, PROKR2,
BMP15, FOXL2, AMH, FGF8, IL17RD, FMR1, SOX10, PROK2, FGF17, AMHR2
